duchenne muscular dystrophy
Homo sapiens, Harmonizome dataset DISEASES Text-mining Gene-Disease Association Evidence Scores

A muscular dystrophy that has_material_basis_in X-linked disease caused by mutations in the DMD gene found on the X chromosome. It is characterized by rapidly progressing muscle weakness and muscle atrophy initially involving the lower extremities and eventually affecting the whole body. It affects males whereas females can be carriers. The symptoms start before the age of six and may appear at infancy. (Human Disease Ontology, DOID_11723)

Set type: disease
Association: gene-disease associations from automated text-mining of biomedical literature
Measurement: association by text-mining

Genes (281):
DMD UTRN DAG1 GK DNM2 MSTN SGCA MYOD1 SGCD DTNB ELP1 SNTA1 SGCG CAV3 FKTN LAMA2 GLB1 NEB NR0B1 SSPN CASQ1 MYF5 MB CMYA5 TRPC1
SNTB1 CKM PKLR MYOG ZFP64 SLMAP PKM CASQ2 PIK3C2A PAMR1 DYSF PAX7 CYBB SGCB TTN AQP4 DNAH8 MYL1 CA3 SHC2 OTC LTBP4 CMAHP SACS NOL8
TRPV2 CAPN2 DCN SNTB2 IGF1 TGFB1 AMELY ACYP1 XG AMELX AVL9 FST VCL PDE5A CKB SPTB STIM1 CKMT1A MYF6 CACNA1S CKMT2 JPH1 CKMT1B PGM5 RYR2
DRP2 CAPN3 STAU2 CALD1 NAXE ZFX ACYP2 MRI1 TMEM26 MYL6B ACE RAB4A SLN SPP1 MYH1 ZFY CAST DCTN3 GPHN SAMD4A CNR2 DNAJB2 CALM3 CALM2 RYR1
CALM1 PLS1 SMARCD2 FBXO32 CS CTBP2 ACTN2 SYNM KEL SEPTIN12 MMP9 CCN2 ZNF91 IL1RAPL1 SRY PROM1 BGN AKT1 COL6A3 ITGA7 MYL2 PLN TMSB4X NRIP1 ORAI1
GPX1 DYNLT3 HPX TRPM4 VBP1 TNNI3 TRIP6 GPX5 CELSR3 GPX4 ACHE KCNJ10 PPIF ACTC1 AATF MMP2 TJP1 SIRT1 SLC25A4 ST14 MBNL3 TLN2 MIR31 ENO3 LY6D
MIR133B F8A1 F8A2 HOMER2 TMOD1 CD4 MEF2C ATP2A1 THBS4 ITPR3 ATIC MYBPC1 TMOD3 PRF1 BPGM PGAM2 FGF2 EMD SRPX LDHAL6B RHCE CLIC2 FN1 KCNRG RAB40AL
NES MFAP5 TCAP RNF11 MLC1 RPS4Y1 PPARGC1A AK1 PSME1 ITPR1 GABARAPL1 SUN1 GCOM1 TNNT2 STS PGAM1 NOTCH1 PVALB CHURC1 OBSCN PPP1R10 BNIP3 TPD52L3 DNM3 LDHAL6A
A1CF STAU1 TMOD4 PLAU MYH6 TNF DDX3Y NR3C1 ATP2B4 MBNL2 AMPD1 PAX3 NLGN2 G6PD SIVA1 ACTG1 NFATC1 ANK1 MYOCD CXADR TRPC3 SLC17A8 TRIM72 AKAP1 DOCK3
RPS6 CFL2 FOXI1 SHOX HLA-E SRL TRA2B WNT2 FBXO11 SOD2 ACTR2 ADAM12 P2RX7 QDPR GLRA2 RNF25 HTN3 XK ILK NOS3 HDAC2 ACSL4 PGC HDAC9 MBTPS1
CD151 RHD GYG1 PGK1 SLC32A1 SERPINA7 HNRNPA1 TPM1 CD68 NPPB NCAM1 SRSF5 KCNIP4 ACTB LOX DUSP10 SMN2 AKTIP CD276 ZKSCAN7 TRIM63 MAP1B CELF2 RPS6KB1 ALPP
TEAD2 PLA2G6 PYGB GZMA PYGL FKBP1A
